Juvenile Pauciarticular Chronic Arthritis
Homo sapiens, Rat Genome Database disease ontology annotations

Identifier: DOID:9008276
Synonyms: oligoarticular juvenile idiopathic arthritis; pauciarticular chronic arthritis; pauciarticular juvenile rheumatoid arthritis
Parent terms: is a systemic juvenile rheumatoid arthritis
Evidence codes: IAGP association of genotype and phenotype

Genes annotated directly (1):
- HLA-DRB1 (major histocompatibility complex, class II, DR beta 1): susceptibility, IAGP PMID:7955632
